# CIZ1 (CDKN1A interacting zinc finger protein 1)

Organism: Homo sapiens
Source: ChIP-Atlas target genes
Method: ChIP-seq peaks within 1 kb of the transcription start site, averaged over public experiments; at most 1,000 genes are listed

Genes ranked by mean peak score (5):
- MTRNR2L8 (MT-RNR2 like 8 (pseudogene))
- MTRNR2L2 (MT-RNR2 like 2 (pseudogene))
- RGPD2 (RANBP2 like and GRIP domain containing 2)
- RGPD1 (RANBP2 like and GRIP domain containing 1)
- MTRNR2L10 (MT-RNR2 like 10 (pseudogene))
